Organism: Salmonella enterica Typhimurium LT2
Source: iModulonDB, dataset core
Method: independent component analysis of an RNA expression compendium
Expression variance explained: 0.28%

Member genes:
- STM2786: tricarboxylic transport protein [Function unknown]
- STM2787: tricarboxylic transport protein [Function unknown]
- STM2788: tricarboxylic transport protein [Function unknown]

iModulon: tricarboxylic transport iModulon
Category: Uncharacterized
